# trna

Organism: Homo sapiens
Source: Harmonizome dataset GeneRIF Biological Term Annotations
Set type: biological term
Association: gene-biological term associations from literature-supported statements describing functions of genes
Measurement: association by literature curation

The codon binding activity of a tRNA that positions an activated amino acid, mediating its insertion at the correct point in the sequence of a nascent polypeptide chain during protein synthesis. (Gene Ontology, GO_0030533)

Genes (60):
CASP3, TRNT1, HIF1A, SSB, WARS1, LARS1, TYW2, SECISBP2, HARS1, YARS1, URM1, AIMP1, SCYL1, SDCBP, PARS2, TRMU, PUS1, MT-TI, KARS1, TRMT9B, EIF1AX, PLK1, MT-TR, RTCB, LARS2,
GTF3C1, ALKBH8, GARS1, MT-TK, CASP9, MT-TV, MT-TS1, EEF1A1, XBP1, CTU2, POLG, FARS2, FARSB, XPO5, NSUN2, ETF1, NUCB2, LIN9, MYC, CLP1, EP300, DARS1, TRMT61B, HARS2, RPL11,
TSLIG1, PRORSD1P, MT-TA, TRMT5, TRDMT1, DDX1, RARS1, TRK-TTT3-3, TLR7, ELAC2
